MP_ERYTHROBLASTOSIS
Mus musculus, MSigDB 2026.2.Mm, Mammalian Phenotype Ontology

presence of erythroblasts in great number in the blood

Exact source: MP:0005096

Members (6):
Klf1, Ank1, Cd59b, Pdgfb, Ttc7, Spta1
